Compounds and their targets, DGIdb
Organism: Homo sapiens

TGF-BETA RI INHIBITOR III: TGFBR1 (inhibitor; GuideToPharmacology)
SD-208: TGFBR1 (inhibitor; GuideToPharmacology)
COMPOUND 15B [PMID: 16539403]: TGFBR1 (inhibitor; GuideToPharmacology); TGFBR2 (inhibitor; GuideToPharmacology); MAP3K20 (inhibitor; GuideToPharmacology)
TGF-BR2 mab: TGFBR2 (TTD)
TGFβ3: TGFBR2 (agonist; GuideToPharmacology)
H. POLYGYRUS TGF-β MIMIC: TGFBR2 (agonist; GuideToPharmacology); TGFBR1 (agonist; GuideToPharmacology)
LY2109761: TGFBR2 (inhibitor; GuideToPharmacology); TGFBR1 (inhibitor; GuideToPharmacology)
PMID26560530-Compound-4: TGM2 (TTD)
PMID26560530-Compound-48: TGM2 (TTD)
PMID26560530-Compound-6: TGM2 (TTD)
Sulfonamide derivative 9: TGM2 (TTD)
Triazole derivative 1: TGM2 (TTD)
3-acylidene-2-oxoindole derivative 1: TGM2 (TTD)
Acyl piperidine derivative 3: TGM2 (TTD)
Azachalcone derivative 1: TGM2 (TTD)
Benzotriazole derivative 1: TGM2 (TTD)
Chloroacetyl ester derivative 1: TGM2 (TTD)
Isothiocyanate derivative 1: TGM2 (TTD)
Peptide analog 52: TGM2 (TTD)
PMID26560530-Compound-12: TGM2 (TTD)
PMID26560530-Compound-23: TGM2 (TTD)
PMID26560530-Compound-25: TGM2 (TTD)
PMID26560530-Compound-31: TGM2 (TTD)
PMID26560530-Compound-32: TGM2 (TTD)
PMID26560530-Compound-46: TGM2 (TTD)
PMID26560530-Compound-47: TGM2 (TTD)
PMID26560530-Compound-49: TGM2 (TTD)
PMID26560530-Compound-50: TGM2 (TTD)
PMID26560530-Compound-54: TGM2 (TTD)
PMID26560530-Compound-8: TGM2 (TTD)
Pyrazolodiazepine derivative 1: TGM2 (TTD)
Acyl piperidine derivative 2: TGM2 (TTD)
Chalcone derivative 5: TGM2 (TTD)
Peptide analog 54: TGM2 (TTD)
PMID26560530-Compound-1: TGM2 (TTD)
PMID26560530-Compound-11: TGM2 (TTD)
PMID26560530-Compound-14: TGM2 (TTD)
PMID26560530-Compound-17: TGM2 (TTD)
PMID26560530-Compound-2: TGM2 (TTD)
PMID26560530-Compound-26: TGM2 (TTD)
